Curated Gene Ontology annotations of one organism
Evidence codes: ISS sequence or structural similarity

cytoplasm (cellular component, GO:0005737)
- WT1 (Wilms tumor protein homolog): located in, ISS
- SRY (Sex-determining region Y protein): located in, ISS

mitochondrial inner membrane (cellular component, GO:0005743)
- MT-CYB (Cytochrome b): located in, ISS

nuclear speck (cellular component, GO:0016607)
- WT1: located in, ISS
- SRY: located in, ISS

nucleoplasm (cellular component, GO:0005654)
- WT1: located in, ISS

nucleus (cellular component, GO:0005634)
- WT1: located in, ISS
- SRY: located in, ISS

pyruvate dehydrogenase complex (cellular component, GO:0045254)
- PDHA (Pyruvate dehydrogenase E1 component subunit alpha, mitochondrial): part of, ISS

DNA-binding transcription activator activity, RNA polymerase II-specific (molecular function, GO:0001228)
- WT1: enables, ISS

DNA-binding transcription factor activity (molecular function, GO:0003700)
- WT1: enables, ISS (has input UniProtKB:P08046)

double-stranded methylated DNA binding (molecular function, GO:0010385)
- WT1: enables, ISS

hemi-methylated DNA-binding (molecular function, GO:0044729)
- WT1: enables, ISS

pyruvate dehydrogenase (acetyl-transferring) activity (molecular function, GO:0004739)
- PDHA: contributes to, ISS

sequence-specific DNA binding (molecular function, GO:0043565)
- WT1: enables, ISS

transcription cis-regulatory region binding (molecular function, GO:0000976)
- WT1: enables, ISS

zinc ion binding (molecular function, GO:0008270)
- WT1: enables, ISS

RNA splicing (biological process, GO:0008380)
- WT1: involved in, ISS

adrenal cortex formation (biological process, GO:0035802)
- WT1: involved in, ISS

adrenal gland development (biological process, GO:0030325)
- WT1: involved in, ISS

branching involved in ureteric bud morphogenesis (biological process, GO:0001658)
- WT1: involved in, ISS

camera-type eye development (biological process, GO:0043010)
- WT1: involved in, ISS

cellular response to gonadotropin stimulus (biological process, GO:0071371)
- WT1: involved in, ISS

diaphragm development (biological process, GO:0060539)
- WT1: involved in, ISS

epithelial cell differentiation (biological process, GO:0030855)
- WT1: involved in, ISS

germ cell development (biological process, GO:0007281)
- WT1: involved in, ISS

glomerulus development (biological process, GO:0032835)
- WT1: involved in, ISS

gonad development (biological process, GO:0008406)
- WT1: involved in, ISS

heart development (biological process, GO:0007507)
- WT1: involved in, ISS

male genitalia development (biological process, GO:0030539)
- WT1: involved in, ISS

mesenchymal to epithelial transition (biological process, GO:0060231)
- WT1: involved in, ISS

metanephric S-shaped body morphogenesis (biological process, GO:0072284)
- WT1: involved in, ISS

metanephric mesenchyme development (biological process, GO:0072075)
- WT1: involved in, ISS

negative regulation of DNA-templated transcription (biological process, GO:0045892)
- WT1: involved in, ISS

negative regulation of apoptotic process (biological process, GO:0043066)
- WT1: involved in, ISS

negative regulation of cell growth (biological process, GO:0030308)
- WT1: involved in, ISS

negative regulation of female gonad development (biological process, GO:2000195)
- WT1: involved in, ISS

negative regulation of metanephric glomerular mesangial cell proliferation (biological process, GO:0072302)
- WT1: involved in, ISS

negative regulation of translation (biological process, GO:0017148)
- WT1: involved in, ISS

podocyte differentiation (biological process, GO:0072112)
- WT1: involved in, ISS

positive regulation of DNA-templated transcription (biological process, GO:0045893)
- WT1: involved in, ISS

positive regulation of apoptotic process (biological process, GO:0043065)
- WT1: involved in, ISS

positive regulation of heart growth (biological process, GO:0060421)
- WT1: involved in, ISS

positive regulation of male gonad development (biological process, GO:2000020)
- WT1: involved in, ISS

positive regulation of metanephric ureteric bud development (biological process, GO:2001076)
- WT1: involved in, ISS

posterior mesonephric tubule development (biological process, GO:0072166)
- WT1: involved in, ISS

pyruvate decarboxylation to acetyl-CoA (biological process, GO:0006086)
- PDHA: involved in, ISS

regulation of DNA-templated transcription (biological process, GO:0006355)
- WT1: involved in, ISS

regulation of animal organ formation (biological process, GO:0003156)
- WT1: involved in, ISS

regulation of transcription by RNA polymerase II (biological process, GO:0006357)
- WT1: involved in, ISS

sex determination (biological process, GO:0007530)
- WT1: involved in, ISS

thorax and anterior abdomen determination (biological process, GO:0007356)
- WT1: involved in, ISS

tissue development (biological process, GO:0009888)
- WT1: involved in, ISS

ureteric bud development (biological process, GO:0001657)
- WT1: involved in, ISS

vasculogenesis (biological process, GO:0001570)
- WT1: involved in, ISS

visceral serous pericardium development (biological process, GO:0061032)
- WT1: involved in, ISS

Organism: Sminthopsis macroura
